# early-childhood-onset neurodegeneration with retinitis pigmentosa, sensorineural hearing loss, and demyelinating peripheral neuropathy

Organism: Caenorhabditis elegans
Source: Alliance of Genome Resources disease annotations
Evidence codes: IEA electronic annotation

A neurodegenerative disease characterized by onset in early childhood of progressive walking difficulties, progressive visual impairment and blindness due to retinitis pigmentosa, sensorineural hearing loss, demyelinating peripheral neuropathy, and severely impaired intellectual development with poor or absent speech that has material basis in homozygous mutation in the KLC4 gene on chromosome 6p21.

Associated genes (1):
- klc-2 (Kinesin light chain): implicated via orthology, IEA based on KLC4 (Hsa)

Identifier: DOID:0070806
Synonyms: CONDRHN; NEURODEGENERATION, EARLY-CHILDHOOD-ONSET, WITH RETINITIS PIGMENTOSA, SENSORINEURAL HEARING LOSS, AND DEMYELINATING PERIPHERAL NEUROPATHY
Parent terms: is a autosomal recessive disease; is a sensorineural hearing loss; is a retinitis pigmentosa; is a neurodegenerative disease; is a neuropathy
